Organism: Homo sapiens
Source: GeneSigDB
Tissue: Brain
Study organism: Human
Platform: Illumina HumanWG 6 V1
Source paper: PMID 19199503, Table11

Genes (17):
- BCL2 (BCL2 apoptosis regulator)
- CASP8 (caspase 8)
- CHPT1 (choline phosphotransferase 1)
- DPF2 (double PHD fingers 2)
- EMP1 (epithelial membrane protein 1)
- ERBB4 (erb-b2 receptor tyrosine kinase 4)
- FLNB (filamin B)
- LRPAP1 (LDL receptor related protein associated protein 1)
- MGP (matrix Gla protein)
- MLF1 (myeloid leukemia factor 1)
- MMP7 (matrix metallopeptidase 7)
- multiforme_Zhao09_16genes
- PAK2 (p21 (RAC1) activated kinase 2)
- SSR1 (signal sequence receptor subunit 1)
- STK39 (serine/threonine kinase 39)
- TOB2 (transducer of ERBB2, 2)
- WEE1 (WEE1 G2 checkpoint kinase)

Signature: Brain-Glioblastoma
TABLE 1: Expression of selected genes in the IGS (invasiveness gene signature)* * The patterns of IGS gene expression in tumor neurospheres (prefix S)  original tumor resection sample (prefix T) and glioma cell lines (U87MG and U251) are shown. Numbers in the column heads represent the dates of tumor resection (for example  ?0305? represents March  2005). Positive and negative signs indicate CD133+ and CD133? fractions. Blank spaces denote gene expression levels that were not altered in a 2-fold fashion compared to a normal human neural stem cell line  a criterion for inclusion in the IGS (see Liu R et al.  2007).
